Set: PMC6622537-pone.0219774.s003.docx-0-ABL1 ABL1
Species: Homo sapiens
Database: Enrichr library Rummagene kinases
Study: PMC6622537
Set type: gene sets mined from supplementary tables of open-access papers
Resource: https://rummagene.com/

Genes (28):
BCL11B BCL2 CCND2 BCL6 CCND3 AKT1 BRCA1 BCR ARHGEF12 CBLC CARD11 CBFA2T3 ATF1 ATM BRAF BLM ABL2 BCL3 AKT2 BCL11A CCND1 CBLB CDH11 APC CARS1
BRCA2 CDH1 BMPR1A
